# IDD11 binding targets

Organism: Arabidopsis thaliana
Source: Plant Cistrome DAP-seq (O'Malley et al. 2016)
Assay: DAP-seq on PCR-amplified, unmethylated leaf genomic DNA
Peaks: 3281
Target rule: peak summit from 1,000 bp upstream to 200 bp downstream of the gene start

Genes with a peak near their start (1271):
EXPA17, RPS28, PGSIP3, RIE1, AT1G60380, AT1G56230, AT5G24640, AT5G14890, AT5G41730, AT4G27980, RABA4a, AT1G08985, AT3G08680, AT3G59110, AT1G77885, AT2G22802, AT2G28120, TCH4, AT5G53080, AGP7, AT5G49215, SCL3, WRKY33, AT2G41475, AT5G58750,
LGT5, AT1G74840, AT2G34480, AT1G63240, AT3G63210, PAP10, CYP94D1, AT5G50150, AT2G28790, VPS20.1, AT4G13800, AT3G17850, PP7, AT5G65040, AT1G61930, AT5G11650, AT1G02370, AT5G65340, AT3G22968, MES5, AT2G41890, SAG12, ADK1, PUB12, AT3G63020,
AT2G06420, PAP9, RLP38, AT2G24880, CRF2, AT5G06970, AT1G04670, WRKY9, AT2G08986, AT4G14310, AOP3, MES19, AT4G37240, AT2G05500, AT5G07040, NF-YB3, AT1G71080, AT2G42955, HUA1, AT1G47740, AT1G48530, AT4G13220, AT1G70750, AT1G10657, CPK29,
TAT7, SPR1, AT5G55370, AT3G29070, AT1G36990, AT5G18420, AT5G49120, AT5G23490, AT1G54540, AT3G17720, AT2G05270, AT3G23633, PPI1, TCP1, AT1G53340, SNOR95, HSF A4A, AT5G36260, AT4G11270, AT4G00895, AT1G70505, PP2-B1, AT1G50290, RPT6A, AT4G05470,
AT4G16550, AT1G35290, AT2G47670, AT5G05180, MPS1, AT2G44060, SLP2, MEE8, AT4G14420, AT1G28510, AT2G41590, AT4G16770, IAMT1, AT3G55700, HAOX1, AT4G26470, AT5G01650, AT3G21690, AT4G21010, PBE1, CRR4, AT3G05640, AT1G64255, GLU2, IDD1,
ATSDI1, AT5G05050, AT2G35470, TAS1B, AT5G46140, PIF4, RABA2c, P58IPK, CYP78A7, AT2G30560, AT1G10000, AT5G65470, AT4G09587, AT1G47780, BGAL14, AT3G05450, AT4G18440, AT4G22305, AT5G66390, LHB1B2, MYB49, AT4G02480, CLC-A, AT1G74929, AT5G03560,
AAE15, AT2G13450, AT1G21530, AT2G33200, AT4G12830, AT2G33850, TOM22-I, AT3G17150, RDUF2, PEP7, VFB1, PMAT2, EMB1006, CEP3, AT4G00165, AT1G13930, EMB2754, AT5G58100, ATSK12, AT1G77790, AT3G46810, AT1G33870, UGT76E1, AT5G40847, NTL9,
AT5G20560, MYB66, AT5G19810, AT4G21970, NAC014, MEE69, AT1G71970, AT3G22970, AT1G69990, AT1G48280, SK18, ISA1, REV3, AT2G19930, MEE3, P4H5, AT3G54450, KLCR3, GSTL2, AT5G03060, AT4G22214, AT3G41979, BRX, AT2G05510, AT3G63003,
AT2G32520, AT5G08680, AT3G05165, AT3G26750, XIG, AT4G08028, TRM28, AT1G16170, AT3G50800, AT1G36675, AT5G62830, TPPE, AT1G21920, AT1G18130, NAC077, AT4G28100, CTL2, AT2G32415, AT3G61180, AT1G29980, ST2A, AT1G29040, AT1G69520, AT5G44680, NEK2,
SLAH2, AT1G67340, AT3G11760, AT4G29100, AT4G28790, AT5G46780, AT3G51540, PGL2, IAR4, UGT72B3, LCR7, AT1G77600, BT4, AT2G33720, AT2G01220, RABH1d, AT3G59170, AT3G02100, LEC2, AT5G42290, SUVR1, AT3G53740, ABCC8, AT1G51355, AT3G07000,
SUVH1, AT1G45244, AT5G18920, AT3G13800, AT4G01580, ERF3, AT3G58800, AT1G77580, ACA3, AT2G41090, AT3G01580, AT1G36920, AT1G57590, AT3G45900, UGT74F2, PAB7, LBD42, AT5G18770, AT5G12043, AT3G13000, PIN1, AT3G60318, CHX12, AT3G04860, CAM1,
AT5G49580, AT5G45700, AT2G38740, AT1G04880, AT1G51850, AT1G49405, MIR167d, CYP71B4, AT5G18900, AT5G05600, AT3G02910, AT4G03140, ADR1, AT2G21520, CEV1, AT1G71866, AT5G13360, PIL5, AT4G30830, CRK3, AT1G12030, CIPK26, AT5G11230, ACHT3, AT4G24110,
NET4A, AT4G16610, AT4G24204, NAC049, NAC038, AT2G24810, VTE5, AT1G47765, emb2739, AT3G22142, SOB3, AT5G59960, ABCC4, AT5G12930, AT-HF, ADC2, AT5G43066, AT3G53830, AT1G53380, AT5G41614, AT2G32600, FTRA2, eIF4E3, AT4G17800, AT5G41050,
AT3G59765, AT1G60680, AT5G13620, AT3G53010, AT1G28690, AT1G60900, AT4G19570, AT1G44770, AT3G23460, AT3G14380, AT1G80870, NET3A, AT5G04920, CRR21, AT3G52561, ABCB22, TPR6, MYBC1, HAOX2, AT3G07750, UPM1, AT4G37170, AT2G18110, AT3G07090, SULTR1;1,
AT5G22720, AT4G21745, UGT76E12, AT3G52070, MRE11, AT1G54410, EXPA8, COI1, AT1G70950, XEG113, FH8, AT3G03460, AT5G40690, IREG2, SSP4, AT4G26400, iqd2, AT1G12070, ATG12A, AT3G47020, AT1G31310, AT4G20250, MEE44, AT1G70250, AT4G00893,
AT1G44970, AT3G10120, AT2G43760, AT3G59200, CARB, AT2G31740, emb2731, AT2G35070, AT2G41800, NAP, LCR53, AT5G16285, AT5G54400, AT5G65590, OEP6, AT3G53235, AT2G37670, GATA27, TMT1, BAP1, AT4G26940, AT3G28216, LURP1, AT1G17147, AT4G29240,
AT1G29000, DFO, GRP23, AT4G12450, AT1G27190, AT1G50020, AT3G02468, MYBR1, AT3G47800, DIC3, AT5G62440, AT2G22426, AT4G32110, AT1G54420, AT4G28380, AT4G25580, AT2G03630, CRU3, FEY, bZIP4, AT1G45229, AT1G34470, ALN, AMP1, CIPK13,
AT2G31560, AT1G04660, AT1G07080, AT1G68185, AT2G35760, AT2G30230, AT4G03370, AT4G30250, AT4G24290, EBP, AT5G54780, AT4G26950, AT2G24350, AT4G30990, GID1A, NRT2.5, GALS3, CNGC13, TET3, XF1, RTE1, AT2G31090, AK-HSDH II, AT4G08039, AT5G03230,
ULP1D, AT1G56400, CYP71B7, AT5G55180, AT1G14160, WRKY19, AT5G43180, EMB2083, FIB4, RLP23, AT2G33280, WRKY47, AT4G32920, GONST4, AT2G35480, MKK4, DPL1, AT1G53345, AT1G16180, AT4G12690, AT4G23432, AT1G72125, scpl14, AT5G06980, AT1G62420,
NAC047, BAM1, AT5G59732, AT1G27180, LSH3, SIGA, AT4G36610, AT3G15460, AT2G19146, AT4G16640, AT2G01020, AT2G35585, INT4, ASP2, AT5G66860, AT3G06665, AT3G58150, AT2G16594, AT3G55290, AT4G36635, AT1G61770, GID1B, AT5G41761, AT1G22810, AT5G52840,
GXMT1, RSL2, AT1G80440, AT5G67290, CIPK18, AT5G47620, OZF1, AT5G52880, AT1G03710, OASB, SGB1, SRP2, AT4G21020, AT5G25070, PKS4, AT1G12890, AT4G31280, MYB96, CYSD2, AT2G11015, MED10A, AT5G35560, AT1G80630, PPR596, AT2G18721,
AT3G05990, AT2G21160, PERK4, AT2G19780, AT5G58090, CDG1, CSLB03, AT4G11310, DWA3, C/VIF2, AT4G14530, AT3G51220, AT2G01210, AT1G34570, AT2G44830, AT5G63350, AT5G47970, Cpn60beta4, AT1G21080, AT5G17795, AT1G31319, RLP57, UGT84A4, ANT, MIR398a,
GLR2.7, SRF3, AT1G50060, FAD8, UMAMIT6, AT1G11210, AT1G07485, AT4G31330, AT4G13170, HB-12, WNK10, AT4G26410, PUM11, AT5G16240, AT2G40120, XLG1, AT5G01150, AT3G52220, RLK902, AT2G01021, AT1G21960, CYP704B1, POLGAMMA1, AT5G21090, AT4G16260,
AT2G25480, AT3G57340, RD26, AT1G65120, AT4G21910, KICP-02, AR401, AT4G32610, AGF1, AT4G01170, MYC2, FUS9, AT1G71110, AT1G72720, AT1G14490, TPR12, LEA18, AT5G02570, AT2G01370, AT1G28240, AT3G22550, CLPP4, AT2G42365, PP5.2, AT4G14360,
AT2G27228, AT1G16080, AHL19, AT2G41312, AT2G24950, AT3G24460, PRA1.A3, AT5G01250, AT1G60760, RDUF1, AT2G48020, AT4G26340, AT1G45242, AT1G06840, MYB27, AT2G33550, AT5G37740, At17.1, AT1G26235, AT5G05090, AT5G40140, HOL2, LARP6a, RLP11, AT2G05260,
AT5G42010, ATCSLA09, AT2G18969, AT5G42070, LHCB4.1, NRP1, AT4G28840, AT3G29080, ABCB15, AT5G09630, AT1G64190, E12A11, CRK2, VIP2, ROC2, CYS2, CRU2, AT1G31875, AT5G36160, AT2G22050, AT5G56369, AT5G43390, SCPL19, AT2G21130, AT3G14395,
YAB3, BAK1, VAG2, PP2-A5, AT2G01023, EPS1, AT5G55670, AT5G25230, AT3G48210, AT2G34620, TPR9, PAE1, AT1G09440, AT3G05460, AT3G17140, AT2G24440, AT1G22830, AT1G52420, AT5G40540, AT1G34350, TBL10, AT1G25570, SAMDC, BGLU47, AT3G45660,
ZIFL1, AT2G46220, AT1G02740, NAC016, AOX1C, WRKY36, AT5G26050, HB6, AT2G43930, AT1G51120, AT4G01335, AT3G03060, AT4G17430, AT3G25640, AT4G22310, ER, AT3G14140, TRM13, AT1G19880, AT4G11300, MIR166d, AT1G55090, AT5G18590, ESE3, AGO1,
AT4G36000, AT5G48310, AT4G14730, NAKR2, SCRL10, AT5G26790, AT3G57640, AT2G36520, AT1G22670, INVH, AT5G21100, SOFL1, AT5G09500, DEG2, AT1G68330, AT1G16950, AT2G30830, AT1G22882, ATIM, AT5G05640, AT3G63006, AT5G65445, TRM34, WAKL6, Erv1,
AT4G08250, UGT76E11, AT4G37100, AT2G45120, RPL, AT1G79600, TRFL5, AT1G76940, AT5G22355, AT2G31550, scpl36, MAP70-5, AT3G17130, AT4G02410, AT5G11930, KAN, SGR5, BAG7, AT5G67170, GLR2.4, AT5G05790, MTO1, FLS5, AT3G11395, AT3G16350,
AT5G01260, ERF104, ORA47, UGT76D1, AT5G18910, IRT2, AT3G20360, AT2G07521, AT3G52060, WRKY11, AT4G33800, AT1G04330, AT4G28800, AT5G26114, RTFL13, ERF10, AT4G17790, AT1G18770, AT5G47660, GTR2, RHA1B, AT1G10850, AT5G10340, AT5G55770, AT1G31370,
AT5G12000, AT3G49900, AT5G07790, AT1G79190, AT3G52230, AT5G41920, AT3G54730, AT1G02750, 4CL8, LRB3, AT3G46668, GA3OX1, AT2G18860, NAC004, AT1G77800, AT5G46720, U2.2, KCO2, AT3G25960, AT1G58007, MIR404, AT2G18420, HVA22A, KNAT7, AT1G60000,
AT5G39895, NAT12, AT1G10310, AT2G16586, NTMC2T6.1, TRM12, AT5G61590, AT1G27930, AT5G11475, AT5G21080, AGT2, AT2G22620, HSL2, AT4G12617, AT4G35980, AT2G46662, EPR1, AT4G37175, AT5G53750, AT1G71070, GLTP2, AT5G05657, AT5G47610, AT1G80850, SIRANBP,
AT1G13608, GH9B13, AT3G04390, AT4G33060, CRR6, AT1G44050, AT1G67820, AT3G45940, AT5G56840, HAM1, AT1G50930, ZAP1, AT1G77020, AT1G73200, AT3G50695, AT2G07360, AT5G46871, AT2G23690, AT3G22240, AT2G10440, CBF4, AT3G61962, AT5G03140, AT1G73602, AT1G19086,
IDD2, EDR2, AT2G22440, AAE1, AT5G09445, AT3G11285, AT1G62000, AT1G68070, AT5G18220, APD1, HCF153, AT3G14160, ACS10, RGP1, TLP3, SLY1, UMAMIT8, HIK, TRM9, CDC6, LSD1, AT1G20310, AT5G57960, AT4G33830, AT4G11355,
AT5G64730, PFD6, WRKY67, AT5G57970, CYP96A12, AT4G13540, PAO1, AT5G44290, AT1G07870, AT4G20095, AT1G77660, GSTZ1, AT1G64628, AT1G54720, AT4G29103, AT1G17744, CSLB01, CYP94B3, NDL2, GAE6, AT3G22070, AT5G47550, BLH8, AT5G23610, AT5G49470,
AT2G18917, AT5G61280, AT5G06660, SWEET6, ABCA6, AT3G17460, AT1G29030, AT4G12820, LHW, GA20OX2, AT4G29310, POLGAMMA2, AT4G19970, AT3G32036, AT4G33490, AT4G18680, AT1G77400, ERO2, FAO3, AT4G31270, AT3G19100, AT2G42110, AT1G10750, AT4G10910, AT2G02840,
AT3G13227, scpl38, AT3G15410, FAP1, AT2G19940, AT4G19670, AT3G27480, AT5G61260, AT1G55680, AT2G46308, Phox2, AT1G30350, PYL7, UBP17, AT2G40630, GBF1, AT4G14780, AT2G21630, AT4G09520, AT2G39950, AT5G40340, MYB59, AT2G38580, AT3G14060, AT3G04130,
LNG2, CR4, PIL2, XIJ, LrgB, AT2G22280, ASG5, AT5G57123, AT1G28100, GA3OX2, AT3G01930, AT4G40080, AT1G59690, CHR17, LAS1, AT2G37050, AT1G44790, AT5G35870, 5-FCL, SUVH5, AT1G48540, AT1G26590, CYP77B1, AT1G80570, AT1G42440,
AT3G28220, NF-YA3, MYB21, ARAD1, NTRA, AT4G03120, AT5G06210, AT1G32375, PHB1, AT4G28260, AT2G27480, AT5G49100, AT5G54930, PME1, AMI1, MEE29, YAB2, AT5G65260, AT5G08670, PAP18, MTM1, AT5G41180, CLV1, DIS2, AT3G54440,
DOGT1, AT1G33590, AT1G02770, AT1G14450, RBP-DR1, AT1G02890, UTR2, AT5G36960, AT3G41761, AT2G47250, AT4G16835, AT4G11690, VAP27-2, TEM1, AT5G67488, AT5G27220, AT5G52850, AAP8, AT5G61670, AT5G46920, AT1G27030, AT1G48010, HAB1, OFP12, MGH3,
ASPGB1, AT2G02880, AT4G00890, AT1G28930, NUDT2, AT5G57785, AT4G18690, TPR1, AT1G11710, AT2G11462, AT5G05795, AT2G18720, AT1G53560, AT1G17030, RPT2, AT3G13686, AT1G30680, UMAMIT9, AT4G25040, NUDX25, AT1G06640, AT5G16286, MSRB5, MIR166a, IQD22,
LUP5, RHS8, ARI16, AT5G49110, SEC, AT2G22820, EC1.5, GSTU16, AT5G10580, AT3G49340, RABE1b, VAT1, AT5G10290, AT1G12660, AT1G68568, TRI, RAP2.10, ABCG1, PLT2, AT2G17710, AT2G26780, TIM44-1, AT5G48960, AT4G22860, AT5G51812,
AT3G50337, AT2G04940, AT1G18773, UBP18, AT1G03810, AT5G49540, TSF, RTFL2, DMT2, FRU, AT1G77520, AT4G08780, ELM1, AT1G71090, MIR416, MYB101, TUF, AT1G66940, AT2G22060, AT5G16235, AT1G58460, MBD12, TAA1, AT2G02103, AT2G37600,
AT3G07500, DNMT2, AT1G30475, AT1G77200, AT4G33440, AT1G55205, UGT85A1, AT5G01850, AT5G18760, AT1G37020, AT4G33040, AT4G30880, AT2G21237, RAB7A, AT4G09950, HAM2, AT3G09010, AT3G27150, AT2G35155, AT4G27415, AT4G35070, AT3G16510, BLH7, AT1G60630, AT5G35735,
AT4G08260, AT2G42720, RLK, BBX15, MSI3, AT1G77040, MPK7, RTFL17, AT5G60370, AT3G50880, AT1G49245, CcdA, FBA4, AT1G64150, AT1G72141, AT2G03913, WNK2, AT3G22220, AT4G32390, SDP1-LIKE, AT3G07450, BRU6, AT1G63770, AT2G35580, AT3G07570,
bZIP58, HGL1, JLO, ACS11, SCAB1, EDS5, AT3G26235, RLK4, AT5G28830, AT1G44780, OZF2, AT3G21670, PCR2, AT5G03220, AT4G31290, MED9, AT5G66580, NCED9, AT1G77890, ALPHA-SNAP2, SIG2, OPT6, AT4G15620, AT5G39640, AT1G30930,
AT4G14315, TLP8, C2, PLPB, MYB70, AT1G54385, AT4G13970, AT5G44600, TBL7, LST8-2, NAD-ME1, AT5G37360, AT1G75460, AT3G47010, CYP71B26, AT2G23650, AT1G65830, MIR407, DRT111, AT1G69840, EXO70H2, PUB18, AT5G41740, AT3G04250, PES2,
AT1G26970, AT3G11280, AT4G11990, AT5G07580, AT1G74330, WOX13, AT2G26940, ATG18H, AT1G51670, AT1G80640, CINV2, AT2G46550, LBD4, AT2G33260, FLA17, AT1G21800, AT2G04220, ROPGAP3, SWEET7, AT3G14067, AT3G27415, AT5G52780, AT2G30740, AT1G14500, AT2G40620,
NUDT18, NAGS1, AT5G62460, AT2G44670, AT1G70949, PYL2, AT2G28690, AT5G39645, AT2G27800, PHT1;2, AT4G32175, AT5G12050, AT4G12170, AT1G52990, PSD3, AT5G58784, AT3G30200, AT4G13060, AT3G59940, AT3G05830, AT1G67520, AT3G57980, ARPN, ACYB-2, AT1G52780,
PANK1, AT5G57730, ABO3, AT4G10613, XTH25, EMB3129, EIL2, AT2G02835, AT3G51530, AT1G30200, NADK3, AT2G09795, AT5G24870, AT2G19300, CRS1, ALL1, IQD16, AT2G39920, AT1G04684, MYB36, AT2G24800

Family: C2H2
Product: indeterminate(ID)-domain 11
GEO sample: GSM1925237
